Smoke Inhalation Injury
Homo sapiens, Rat Genome Database disease ontology annotations

Pulmonary injury following the breathing in of toxic smoke from burning materials such as plastics, synthetics, building materials, etc. This injury is the most frequent cause of death in burn patients.

Identifier: DOID:9004562
Synonyms: Smoke Inhalation Injuries
Parent terms: is a Inhalation Burns
Evidence codes: IDA direct assay; ISO sequence orthology

Genes annotated directly (3):
- F7 (coagulation factor VII): ISO PMID:15204765
- HSF1 (heat shock transcription factor 1): treatment, ISO PMID:23499678
- MBL2 (mannose binding lectin 2): IDA PMID:19411612
